Gene list: PMC2951022__F1
Species: Homo sapiens
Database: Harmonizome dataset PFOCR Pathway Figure Associations 2023
Description: Toll-like receptor (TLR) signaling pathways (Pathway Figure Optical Character Recognition, )
Study: PMC2951022
Link: https://pfocr.wikipathways.org/figures/PMC2951022__F1.html
Set type: pathway

Genes (19):
CD14 TLR4 TLR2 IRF7 TOLLIP RELA TBK1 IRAK1 TRAF6 TAB2 TIRAP MYD88 IRAK4 TLR1 ECSIT TLR5 IRF3 TAB1 TLR6
